HOXC13 (homeobox C13)
Homo sapiens, ChEA3 tissue library, fibroblast

Content: genes co-expressed with the factor in samples of this tissue

Co-expressed genes (300):
DUSP9, LARP7P3, HS6ST2, TMF1P1, KRT80, RP4-775D17.1, MAGEA6, TMEM139, CLEC18C, PRDM13, H3P38, RHOV, CDX2, SMIM45, RPS2, ALPP, HMX1, RP11-380I10.2, EN2, HOXD13, CPS1, MAGEA1, CA2, AC016717.1, AC004987.10,
MYBL2, AC096921.2, MSLN, PRPF19, MANEAL, RPS4X, CD207, ECEL1, SPINK2, RP11-383F6.1, PPP1R14BP2, NKX2-4, ESX1, EEF1A2, PDX1, FOXN4, SHISA8, CT45A1, E2F6P4, MCIDAS, BARHL2, C11orf86, LONRF3, CA8, ALDH5A1,
AK2, ZCCHC12, RPL7A, PKN3, NUP62CL, RP11-546B8.6, PRSS21, MCM2, MTARC1, ZNF768, HDGF, RP4-581F12.1, GNAO1, XK, RP11-341D18.5, AMOT, FOXC1, WNT10B, RPL35AP, RHOXF1P3, ALYREF, H1-0, S100P, PRSS56, CT83,
NUS1P2, GNAT1, HEY1, RP11-392E22.5, AD000091.3, POU4F1, GLP2R, CFL1P4, NKX2-5, SSRP1, TPD52, LBX1, HDAC1, MTA2, GAGE12J, SF3A1, SNRNP200, HOXB9, EEF1G, HS6ST1P1, EMD, CT45A6, RP11-554D15.2, ALPI, CDKN2A,
ARIH1, ZNF703, GAGE12H, STOX1, PCDH20, NSUN2, NUP210, CTD-2410N18.5, CT45A3, U2AF2, GAGE2E, KCNQ1, SAGE1, ESRRAP1, FEM1AP1, CT45A5, AL589743.1, FOLR1, DPP3P2, LHX2, API5P1, SLC7A5, IRS4, PDE2A, KRT81,
TRGC2, PARP1, RP11-555H23.1, ACTL8, H1-10, PRR15L, RP6-24A23.6, NKX2-2, SLC25A24P1, MAOB, CDC25A, VAMP8, RP11-299H22.3, AC037459.4, DMTN, RPS6KA1, AC010904.1, MCM7, CT45A10, CDK2, TLX3, GBX1, SPDYC, F8A2, TRAP1,
NUP188, RP11-286H14.4, MAGEB2, SRSF9, MGAT5B, XAGE2, BCOR, RAP1GAP, DHFR, BX842568.1, SLC27A2, CLEC4F, RPL39, EIF1P3, MAZ, CPSF7, BRWD1P1, DYNLL1P3, CNN2P10, SLC39A12, HNRNPA1P46, DLX4, RNF40, AC016727.3, OTX1,
COTL1P1, PRAMEF8, EPOP, MEN1, KLRC3, HAPLN2, PFDN6, NONO, CHAD, FOXA1, ZNF664, GAGE2A, KHSRP, XXCOS-LUCA11.5, PRELID3BP10, RP11-432M8.12, CEBPA, SENP3, TRGC1, NBPF6, RP1-22N22.1, KRT8P2, SF1, RP11-767C4.1, FSHB,
RP11-5O23.1, RP11-234B24.5, TCOF1, MAGEA2B, DNAJB1P1, RP11-432M8.18, PROS2P, RECQL4, HCN2, FAF2P1, FOXRED2, C1DP3, KLRC2, LPL, RPL4, CTD-2014N11.3, POLD1, ENO1, RADX, EXO1, AC073069.2, DARS2, SMC1A, RP3-323B6.1, KHDRBS1,
RPL13P12, GANAB, ZNF792, FEN1, RFC5, LA16C-60H5.7, FOXO6, RP4-792G4.3, KAT2A, RPS2P6, NPM1P28, WNT6, RP13-926M18.1, BAG6, EFTUD2, NRBF2P2, USP12PY, NMNAT3, EGLN1P1, RPS10, MTND6P7, CDCA4P2, DUSP15, KRT18P14, APH1A,
RP11-490H24.5, NUS1P3, PRCC, MISP, CRYGC, CYP4F32P, CLUH, RSL24D1P1, ANP32A, GDA, CNTNAP4, CELSR1, CSPG5, RP11-308D16.1, FAM199X, CTC-295J13.3, CDKN2C, TEX19, MAGEC2, RP4-785G19.2, ATP1A1, RTN4RL2, POTEJ, RRM2P3, POU1F1,
LMTK1, RP11-229A12.2, KRT86, FANCI, RPL4P4, RP11-615I2.3, C1QL4, MBNL3, EEF1B2P2, GIPC3, RP11-20I23.3, UNCX, HMGN2P10, CLPTM1L, RPRD1B, CTD-2132N18.3, SCARB1, MKRN4P, NKX2-1, NUP133, RPL24, AP1B1, PRRC2A, RP11-173A6.2, CTB-60B18.17
